Organism: Homo sapiens
Source: Harmonizome dataset GO Biological Process Annotations
Set type: biological process
Association: gene-biological process associations from curated gene annotations
Measurement: association by literature curation

Genes (10):
- RGS2 (regulator of G protein signaling 2)
- MLIP (muscular LMNA interacting protein)
- ATP2B4 (ATPase plasma membrane Ca2+ transporting 4)
- PI16 (peptidase inhibitor 16)
- BMP10 (bone morphogenetic protein 10)
- P2RX4 (purinergic receptor P2X 4)
- GLRX3 (glutaredoxin 3)
- GSK3A (glycogen synthase kinase 3 alpha)
- GSK3B (glycogen synthase kinase 3 beta)
- CAV3 (caveolin 3)

Gene list: negative regulation of cardiac muscle hypertrophy
Any process that decreases the rate, frequency or extent of the enlargement or overgrowth of all or part of the heart due to an increase in size (not length) of individual cardiac muscle fibers, without cell division. (Gene Ontology, GO_0010614)
Link: http://amigo.geneontology.org/amigo/term/GO:0010614
